# regulation of intracellular lipid transport

Organism: Macaca mulatta
Source: Gene Ontology annotations
Aspect: biological process
Evidence codes: IBA biological aspect of ancestor; IEA electronic annotation

Any process that modulates the frequency, rate or extent of the directed movement of lipids within cells.

Genes annotated directly (1):
- TMEM97 (transmembrane protein 97): involved in, IBA; IEA

Further genes annotated to more specific terms (8):
- PCSK9 (proprotein convertase subtilisin/kexin type 9)
- ANXA2 (annexin A2)
- ABCA2 (ATP binding cassette subfamily A member 2)
- SCP2 (sterol carrier protein 2)
- LDLRAP1 (low density lipoprotein receptor adaptor protein 1)
- NUS1 (NUS1 dehydrodolichyl diphosphate synthase subunit)
- ARV1 (ARV1 homolog, fatty acid homeostasis modulator)
- ABCA12 (ATP binding cassette subfamily A member 12)

Identifier: GO:0032377
Parent terms: is a regulation of lipid transport; is a regulation of intracellular transport
Regulates: regulates intracellular lipid transport
Child terms with annotated genes: negative regulation of intracellular lipid transport (1); positive regulation of intracellular lipid transport (4); regulation of intracellular sterol transport (8)
